cell migration involved in coronary vasculogenesis (GO:0060980)
Homo sapiens, miEAA, GO Annotations mature

microRNAs (1):
hsa-miR-1-3p
